# negative regulation of cell-cell adhesion

Organism: Homo sapiens
Source: Harmonizome dataset GO Biological Process Annotations 2023
Set type: biological process
Association: gene-biological process associations from curated gene annotations
Measurement: association by literature curation

Any process that stops, prevents or reduces the rate or extent of cell adhesion to another cell. (Gene Ontology, GO_0022408)

Genes (41):
ADIPOQ, ADTRP, AKNA, AKT1, APOA1, ASS1, B4GALNT2, BMP2, BMP6, CDH1, EPCAM, FXYD5, GTPBP4, IL10, IL1RN, JAG1, KLF4, MAD2L2, MAP2K5, MAPK7, MBL2, MIA3, MUC21, MYADM, NEXMIF,
NF2, NOTCH1, NOTCH4, PLG, PODXL, PPARA, PPM1F, PTK2, RDX, RGCC, SPINT2, TGFB1, VEGFA, WNK1, WNT1, ZNF703

Link: http://amigo.geneontology.org/amigo/term/GO_0022408
